Methanohalophilus mahii DSM 5219: curated Gene Ontology annotations
Source: UniProt-GOA
Evidence codes: EXP inferred from experiment

homoserine O-acetyltransferase activity (molecular function, GO:0004414)
- metXA (Homoserine O-acetyltransferase): enables, EXP PMID:28581482
